multiple chemical sensitivity
Rattus norvegicus, Rat Genome Database disease ontology annotations

A syndrome that is an adverse physical reaction to low levels of many common chemicals.

Identifier: DOID:4661
Synonyms: 20th century disease; chemical AIDS; idiopathic environmental illness; idiopathic environmental intolerance; multiple chemical sensitivities; multiple chemical sensitivity syndrome
Parent terms: is a syndrome; is a Environmental Illness
Evidence codes: ISO sequence orthology

Genes annotated directly (2):
- Sod2 (superoxide dismutase 2): ISO from CTD PMID:23967348
- Cyp2c6 (cytochrome P450, family 2, subfamily C, polypeptide 6): susceptibility, ISO PMID:23936614
